Set: PMC8162070-SC-011-D0SC04199H-s006.xlsx-SNA-Protein Name SNAI1
Species: Homo sapiens
Database: Enrichr library Rummagene transcription factors
Study: PMC8162070
Set type: gene sets mined from supplementary tables of open-access papers
Resource: https://rummagene.com/

Genes (15):
CANT1, NCAM2, NOMO2, BPNT2, IGF2R, PON2, FOLH1, NPC1, NOMO1, CD276, NOMO3, GNS, EMC1, ALCAM, FOLH1B
